# PLK4 (polo like kinase 4)

Organism: Homo sapiens
Source: KEA3, Cheng.PPI library
Content: binding partners compiled by Cheng and colleagues

Interacting proteins (14):
- SMAD4 (SMAD family member 4)
- HDAC9 (histone deacetylase 9)
- HDAC4 (histone deacetylase 4)
- TAX1BP3 (Tax1 binding protein 3)
- HDAC8 (histone deacetylase 8)
- HDAC1 (histone deacetylase 1)
- MTUS2 (microtubule associated scaffold protein 2)
- CHD3 (chromodomain helicase DNA binding protein 3)
- CPAP (centrosome assembly and centriole elongation protein)
- FBXW5 (F-box and WD repeat domain containing 5)
- SFN (stratifin)
- HDAC2 (histone deacetylase 2)
- TENT5C (terminal nucleotidyltransferase 5C)
- TEC (tec protein tyrosine kinase)
